Gene list: positive regulation of metaphase/anaphase transition of cell cycle
Species: Homo sapiens
Database: Harmonizome dataset GO Biological Process Annotations 2015
Description: Any process that activates or increases the frequency, rate or extent of metaphase/anaphase transition of cell cycle. (Gene Ontology, GO_1902101)
Link: http://amigo.geneontology.org/amigo/term/GO:1902101
Set type: biological process

Genes (8):
CUL3 DLGAP5 ESPL1 NSMCE2 PLK1 PTEN RB1 SMC5
